PMC9800263-mmc2.xlsx-Down In PC-3 0 1 Ug pDNA-Gene Name
Homo sapiens, Enrichr library Rummagene signatures

Study: PMC9800263
Set type: gene sets mined from supplementary tables of open-access papers
Resource: https://rummagene.com/

Labelled down (129):
- ABCG1 (ATP binding cassette subfamily G member 1)
- ACO1 (aconitase 1)
- ADGRA3 (adhesion G protein-coupled receptor A3)
- ADGRF1 (adhesion G protein-coupled receptor F1)
- ADGRF5 (adhesion G protein-coupled receptor F5)
- AFAP1L2 (actin filament associated protein 1 like 2)
- AGAP1 (ArfGAP with GTPase domain, ankyrin repeat and PH domain 1)
- AGPAT5 (1-acylglycerol-3-phosphate O-acyltransferase 5)
- AK3 (adenylate kinase 3)
- ARB2A (ARB2 cotranscriptional regulator A)
- ASB14 (ankyrin repeat and SOCS box containing 14)
- ASIP (agouti signaling protein)
- ATP8A2 (ATPase phospholipid transporting 8A2)
- ATPSCKMT (ATP synthase c subunit lysine N-methyltransferase)
- AWAT2 (acyl-CoA wax alcohol acyltransferase 2)
- BEND4 (BEN domain containing 4)
- BLOC1S6 (biogenesis of lysosomal organelles complex 1 subunit 6)
- CABLES1 (Cdk5 and Abl enzyme substrate 1)
- CASTOR2 (cytosolic arginine sensor for mTORC1 subunit 2)
- CASTOR3P (CASTOR family member 3, pseudogene)
- CBX5 (chromobox 5)
- CDK19 (cyclin dependent kinase 19)
- CEBPA (CCAAT enhancer binding protein alpha)
- CERK (ceramide kinase)
- CHST2 (carbohydrate sulfotransferase 2)
- CLDN2 (claudin 2)
- CLDN9 (claudin 9)
- CMTM4 (CKLF like MARVEL transmembrane domain containing 4)
- CSRNP3 (cysteine and serine rich nuclear protein 3)
- DCLK1 (doublecortin like kinase 1)
- DNM3 (dynamin 3)
- FAABTP (fatty acid amide binding transmembrane protein)
- FAM171A1 (family with sequence similarity 171 member A1)
- FITM2 (fat storage inducing transmembrane protein 2)
- FNDC11 (fibronectin type III domain containing 11)
- FOXA2 (forkhead box A2)
- GABBR2 (gamma-aminobutyric acid type B receptor subunit 2)
- GET1 (guided entry of tail-anchored proteins factor 1)
- GJA5 (gap junction protein alpha 5)
- GLP2R (glucagon like peptide 2 receptor)
- GPAM (glycerol-3-phosphate acyltransferase, mitochondrial)
- GPLD1 (glycosylphosphatidylinositol specific phospholipase D1)
- HIPK2 (homeodomain interacting protein kinase 2)
- HLF (HLF transcription factor, PAR bZIP family member)
- HS3ST5 (heparan sulfate-glucosamine 3-sulfotransferase 5)
- HSD17B2 (hydroxysteroid 17-beta dehydrogenase 2)
- IGF2BP1 (insulin like growth factor 2 mRNA binding protein 1)
- KCNAB1 (potassium voltage-gated channel subfamily A regulatory beta subunit 1)
- KCNB1 (potassium voltage-gated channel subfamily B member 1)
- LGR5 (leucine rich repeat containing G protein-coupled receptor 5)
- LNP1 (leukemia NUP98 fusion partner 1)
- LONRF2 (LON peptidase N-terminal domain and ring finger 2)
- LOXHD1 (lipoxygenase homology PLAT domains 1)
- MAP7D3 (MAP7 domain containing 3)
- MAPKAP1 (MAPK associated protein 1)
- MARF1 (meiosis regulator and mRNA stability factor 1)
- MLC1 (modulator of VRAC current 1)
- MMP16 (matrix metallopeptidase 16)
- MTURN (maturin, neural progenitor differentiation regulator homolog)
- NAALAD2 (N-acetylated alpha-linked acidic dipeptidase 2)
- NACC2 (NACC family member 2)
- NANOS1 (nanos C2HC-type zinc finger 1)
- NEFM (neurofilament medium chain)
- NFATC2 (nuclear factor of activated T cells 2)
- NFIA (nuclear factor I A)
- NLRP9 (NLR family pyrin domain containing 9)
- NOVA2 (NOVA alternative splicing regulator 2)
- NT5DC2 (5'-nucleotidase domain containing 2)
- NUTM2A (NUT family member 2A)
- NUTM2B (NUT family member 2B)
- NUTM2D (NUT family member 2D)
- NUTM2E (NUT family member 2E)
- NUTM2F (NUT family member 2F)
- NUTM2G (NUT family member 2G)
- PADI1 (peptidyl arginine deiminase 1)
- PDGFB (platelet derived growth factor subunit B)
- PDK3 (pyruvate dehydrogenase kinase 3)
- PDXDC1 (pyridoxal dependent decarboxylase domain containing 1)
- PDXDC2P (pyridoxal dependent decarboxylase domain containing 2, pseudogene)
- PDZD8 (PDZ domain containing 8)
- PHACTR3 (phosphatase and actin regulator 3)
- PLXNA4 (plexin A4)
- PMEPA1 (prostate transmembrane protein, androgen induced 1)
- PPP1R1B (protein phosphatase 1 regulatory inhibitor subunit 1B)
- PRAG1 (PEAK1 related, kinase-activating pseudokinase 1)
- PREPL (prolyl endopeptidase like)
- PRKCA (protein kinase C alpha)
- PRSS35 (serine protease 35)
- RAB30 (RAB30, member RAS oncogene family)
- RAB40A (RAB40A, member RAS oncogene family)
- RAB40AL (RAB40A like)
- RAB40B (RAB40B, member RAS oncogene family)
- RAB4A (RAB4A, member RAS oncogene family)
- RASL11A (RAS like family 11 member A)
- RFLNB (refilin B)
- RNH1 (ribonuclease/angiogenin inhibitor 1)
- RUNX1T1 (RUNX1 partner transcriptional co-repressor 1)
- SEMA5A (semaphorin 5A)
- SERPINF1 (serpin family F member 1)
- SETD7 (SET domain containing 7, histone lysine methyltransferase)
- SH2D1A (SH2 domain containing 1A)
- SHISA2 (shisa family member 2)
- SLC14A1 (solute carrier family 14 member 1 (Kidd blood group))
- SLC16A14 (solute carrier family 16 member 14)
- SLC18A2 (solute carrier family 18 member A2)
- SLC27A3 (solute carrier family 27 member 3)
- SOBP (sine oculis binding protein homolog)
- SPARC (secreted protein acidic and cysteine rich)
- SPC25 (SPC25 component of NDC80 kinetochore complex)
- STEAP4 (STEAP4 metalloreductase)
- SYT12 (synaptotagmin 12)
- TENM1 (teneurin transmembrane protein 1)
- TM6SF1 (transmembrane 6 superfamily member 1)
- TMCC3 (transmembrane and coiled-coil domain family 3)
- TMEM168 (transmembrane protein 168)
- TMEM170B (transmembrane protein 170B)
- TMPRSS3 (transmembrane serine protease 3)
- TNS4 (tensin 4)
- TSPEAR (thrombospondin type laminin G domain and EAR repeats)
- TTC3 (tetratricopeptide repeat domain 3)
- UBASH3A (ubiquitin associated and SH3 domain containing A)
- UBE4B (ubiquitination factor E4B)
- UNC119B (unc-119 lipid binding chaperone B)
- VAV3 (vav guanine nucleotide exchange factor 3)
- VSIG1 (V-set and immunoglobulin domain containing 1)
- VSIG2 (V-set and immunoglobulin domain containing 2)
- WNT5A (Wnt family member 5A)
- ZMAT3 (zinc finger matrin-type 3)
- ZNF521 (zinc finger protein 521)
